Set: periventricular stratum of RtC
Species: Mus musculus (genes given as human orthologs)
Database: Harmonizome dataset Allen Brain Atlas Adult Mouse Brain Tissue Gene Expression Profiles
Set type: tissue
Association: gene-tissue associations by differential expression of gene across tissues
Measurement: gene expression by in situ hybridization

High expression (740):
MLST8 LY96 CLEC4G TERF2 FMO2 APOA5 NAPEPLD EEF1D BTNL2 C14orf39 UCN3 ATG4A TM7SF3 TM9SF1 LRFN5 OTP PRELID1 MMP20 C5 SMAD5 SLC37A1 AFP COL22A1 SWSAP1 SHC1
TRAF3IP2 OR5AR1 PLXDC2 CSN2 BLOC1S2 RDH14 TMPO IFNLR1 SLC45A2 PUSL1 AGRN PIGV SEMA6C QPCTL CTXN2 TTLL8 SIGLECL1 EFCAB9 SPEF2 ZNF689 GNAT1 TBCK FAM217B CLEC1B SPATA24
LRRC72 BANK1 DNAJB9 BNC1 RS1 SH3BGRL SLC6A19 CCDC180 CNN2 STARD6 DKK2 MUC15 MAK AGBL2 POU5F2 LRIT2 CCDC78 AOAH NPB SNUPN ANGPT1 GALNT5 RPL10 SLC25A13 SLC30A10
CNGA4 MINDY4 CTDP1 TSPAN32 GNL3L KCTD10 SFXN1 ERN1 ANKRD2 OR56A3 PTGES3L ATAD5 ABRACL ASB15 MDC1 TTC12 ZNF407 PTBP2 CCDC125 ZNF423 ALDH4A1 CCNC PCDHA11 DEFB116 MAPK15
ALOX15 ACADSB ZSWIM2 TMX1 PDZK1 FBXL2 ICA1L C3AR1 GPC1 EXOC3 FER1L5 PAXX SLC13A5 NMUR2 IL18RAP GYS2 CHAC1 GPR50 KLKB1 CEP152 LRRC15 GPR3 RAD51C FRMPD2 PAM
ZIC4 UQCC2 SOX2 SPRYD7 SLC13A1 LBX1 TMEM8B NHLRC3 ART5 ADRA2B RPAIN KRT8 MARCHF7 USP22 NKAPD1 SPMAP2L TMEM222 AGBL3 CREB1 PTGER1 ACSM5 DLGAP5 REST OIT3 ZNF519
RGS13 UCP1 SLC33A2 FBXO43 BAHCC1 KCNK16 CEP112 GSK3B SOX13 IPO9 MORN2 OS9 DNAH9 TRA2B RSBN1L CASP4 ANKRD23 ADSS2 OXR1 NPHP3 CYP2J2 AP1G2 RBM6 ZNF35 IL13RA2
TAS2R41 NADK2 CORO2A CDC14B ZFP64 TERB1 ALDOB PYY ASTN1 SERINC4 COL15A1 ITGA8 CHKA CGA TTC14 PSPN GPAT3 GPR101 CLCA2 LILRB4 LMBR1 PRPF19 RAB9A SUCO ALG6
POF1B LOC100132146 ESR2 CR2 LRRC36 TAGLN2 MTNAP1 COX19 SIM1 ORMDL1 TMED7 LCMT2 ECT2 L1CAM COMMD8 GRTP1 SYCP3 PDGFRA NTSR2 IQCB1 SLC29A3 DICER1 SPMAP1 ARVCF SRP72
MORF4L1 TRAPPC14 FAH CR1L PRRT4 ANKRD65 KIAA1328 POLE OXT ATF1 DYNLRB1 DNAH1 AMHR2 OPRK1 MARK4 GDPD3 ZSWIM5 ACAP1 FAM53C ADRA2A SCAP PMCH AKR7A2 NFATC3 IFIT1
GOT1L1 TOX3 CD38 SPTLC3 UGT2B7 SZRD1 UTS2 TMEM41A SDHAF3 CEP170 KCTD20 ARHGAP4 VRK1 FBXL13 TPO PPP6C STRAP LAPTM5 WSB1 KLK12 GALR2 ZCCHC18 SH3KBP1 ADAM21 HACD4
PNPLA1 CUTC POLR1D LAMA4 MRGPRE ATXN7L3B NPEPPS SFR1 DOK2 C1orf54 CEP55 MARCHF3 FGFR3 OSBPL1A HTT PGD CRYL1 ARHGAP27 SNX8 GALNS CDH24 PRPF4 ELF1 AIDA SLC35B1
CALCR FHL1 ZFP57 PTH1R CAPRIN2 RCN1 OVGP1 PTPRH ZMYND15 PLPP7 SARS1 AK2 IL27RA MOSMO ZNF639 UBE2E3 AMIGO3 ITGA1 SLC38A11 TLL2 HINT2 UNC80 PRPF6 MICOS13 DYNLT4
BRCA1 MARVELD3 SLF1 FAM20B BPI EEF1G TCHHL1 HSPA5 TNFRSF8 MAOB UFL1 HSPA13 ARMCX1 HCRT C1D TRO BTLA TMEM164 CAMSAP1 CBLN4 NTAQ1 TEX44 ARL4A LRRC46 YY1
CACNG4 PRKCH HUWE1 IL36R CSPP1 ZFYVE27 GAP43 ABHD8 FOXD4 EPS8L2 FAM174C DTYMK ULK3 POT1 SENP7 OR7A17 ADGRG1 NEU2 CHD8 CGREF1 FIGN SERPINI2 GPLD1 SPAG16 TNNT2
VAPB SUFU TOX JAM2 MRNIP ATOH1 ZC3H14 ERICH3 CSPG4 ACIN1 UBE2Z RSPH14 PLK4 MTX2 ANKRD1 ALDH3A1 OTOS NTPCR CCDC136 NEURL3 ALK ARMC10 TSPAN4 CLIP2 METTL4
MYOCD F8 SNORC FAP PYROXD2 SLC5A9 STX3 RAB5C PACC1 ATP10A MFSD1 ZMYND19 PRPF38A BCL3 INTS3 CFAP45 ATP13A5 RAI14 ACSM2A CRB1 CLEC4M FBXO10 MOV10 ACSL5 AATF
TBC1D8B CIB2 PCDHA3 CSF3R EXOSC6 NLRC4 GPR153 DNAJC17 SULT6B1 LIPK XIRP1 KLHL40 ASL CERT1 SPAG7 KDELR2 IGSF1 AVP ADAM29 BMX ADH4 KDM5A C5orf34 HEMGN EPHA1
RGS5 DNAH2 GRAP SRSF3 PDP2 PNMA5 XRCC4 SLC16A3 MZF1 CSF1 TRPV2 HYOU1 NKTR SLC22A15 TRMT1 EFCAB5 PRKACB SMNDC1 CLPP ADAMTS15 FRAT1 FSCN2 DNTT PUS7 CLCN5
LAMP3 MYD88 FCRLA PEX2 SARAF GPALPP1 EED SPTA1 GLB1 CWH43 MED12L CD93 IDS LFNG EPHB3 SENP8 GSX1 ZMYM4 ATP11B CLDN5 SWI5 FGF23 KCNMB1 MYEF2 GP1BB
INTS8 RBM5 RPN1 OR4K5 TIMP1 AGPAT1 CDH2 RAD54B CD300LB TBPL2 CCDC146 LEFTY2 GBX2 C19orf38 SMARCA5 AXIN2 ETNPPL SLITRK6 DPYS DHRS9 CPA4 NPBWR1 CHST10 GNG2 FOXJ2
POPDC3 CYP21A2 VAV1 BBX GJA1 RPL21 CAPN6 SCNN1A CNTNAP3 ERP29 KMT5B PTBP1 TSHZ2 F11R PLA2R1 PGPEP1L KRTDAP FGFRL1 C4orf33 FRY MAP3K21 RAB3C NECAB1 PLIN1 HERC1
ZC3H12C SLF2 DDX55 GRM6 FADS2 MACO1 REG4 TAS1R1 PRMT2 FUCA2 COA3 GPM6A ZMYM3 BIRC3 HSF5 TXNDC17 TTC27 OVCH2 ZNF280D SLC26A1 HERC2 ASNSD1 EMP1 ZNF471 CTH
TACR3 POC1B CPB2 PSEN1 PDE6H DCC TH FAM50A GUSB TGDS GUF1 NLRP9 DOP1A TMEM183A PGLYRP3 CYLD ARHGAP19 CD200 SLC29A1 ATP1B4 WDR47 FGR LRTM2 SNX31 DPYSL5
SAP18 MAP3K19 BHLHE23 RNF215 ATE1 TRHR CALB2 GIPC2 PRKD3 MGAT5B GBX1 DDX3Y SPCS2 C14orf180 GDF2 RDH12 TMOD3 SEC61G ZPBP FAM8A1 NXPH1 MPZL1 WDR45 P2RY6 SLC35A4
GLT6D1 DCTN1 DDR1 ARHGEF16 PPWD1 GNS MCM3 TGFB1 GOLT1A CISH USP37 BCL10 LHFPL2 GRIK1 NSG2 FTSJ3 EPM2AIP1 CCT5 EPB41L4B GPR4 TM4SF20 BIRC2 PABPN1 ADGRG6 LGALS12
ARMC12 CERS5 UMPS NCOA5 RABIF DEDD RAB31 KLHDC8B HDAC10 HOXA3 HMMR FCGR2B TSLIG2 C16orf54 ATG5 PGRMC1 COMMD4 SEC61B MFSD2A SART1 DNAI3 HCAR1 ILK RHBDD1 GGNBP2
RAD1 CASD1 ZSCAN21 GPX3 MAJIN MAFK RPL35 TINAGL1 ASPM DUSP22 DPH2 NUP160 DYDC2 ZFR2 KCNC2 GRAMD1A GPR17 PROM1 XIRP2 SLC41A1 TSPAN33 TYMS ZNF565 TMEM212 PPFIBP1
ITIH3 TMEM175 GLIPR2 DDHD1 CIMAP2 TENT5A FRAS1 USP51 DSG4 NR5A1 RSPH3 RPS6KA4 NGB SCARF1 UNC5C DAPL1 CHML TLL1 MORC3 PTPN11 GPS1 RPL11 DISC1 TMEM47 OR51B6
PRR23A SLC49A4 TMTC4 EBPL CACNA1G SDC3 GPR146 EDNRA FAM120C LTO1 YBEY AMD1 AP4E1 CD300C LY6D

Low expression (630):
UQCRQ, SLC25A21, APOA4, B3GNT4, KLHL27, HAPLN1, GPHB5, SLC22A25, HYAL2, MAMDC2, NAPRT, TNNI3K, ARL6IP6, PRXL2C, MMP2, GPR18, CFAP70, PGAP3, HLTF, NR6A1, PIGC, SERTAD3, HARBI1, ARHGAP15, MZT1,
CHDH, THAP12, VNN1, KIF9, LIAT1, MARCHF10, PLSCR5, NETO2, RIPK1, CNTF, LAMA5, TBC1D22A, STAB2, GUCA2A, UBE2B, CYP27B1, WDR73, FILIP1L, MFSD8, CD226, TAAR2, SYTL1, SCFD2, RASL11B, LRRN4,
TMEM60, TMEM135, CCDC174, TAMM41, SAXO4, OSR1, PIGO, ARHGEF19, DUOXA2, KCTD18, RBPJ, ST8SIA5, TTC23, SCUBE1, OR6B1, IGFBP6, KATNIP, PGAP6, FBXW5, HSPB1, GPR150, C2orf69, APOBEC2, DTX3L, PLA2G4B,
OLFM4, CLN8, LACTB, ADAD1, CD40LG, DEF6, OR1L8, ACSM4, TNFSF12, CLEC12B, RBM26, CD22, FITM2, GNA13, IKZF5, SLC37A4, ZFAND1, SPATA3, GPR157, TUSC1, GTF2E2, CDX4, KLC3, TOMM34, ZC3HAV1L,
GPRC6A, PHLDA2, ITPKA, CIMIP2B, THAP11, LRRC56, FOXRED2, CCR1, ZBTB11, SNX17, BRI3, TMEM140, SLC25A53, ZNF22, GINS3, TRIAP1, NPPC, HMGCL, B3GNT3, GORAB, ZNF282, OCSTAMP, CELA2A, OMD, ABCB6,
SLC7A2, PLEKHO1, NLRP6, DIO3, CYP2C8, MAGEA10, CARNS1, GP9, NIFK, AP5Z1, OAZ3, ACTC1, MYOC, C9orf50, ZBTB43, F9, LRRC39, PSMD10, CLIP1, MYBL2, KCNAB3, CBY2, DCP2, ZC3H4, TFDP2,
FANCA, INTS6L, TMEM42, KCNC3, C8B, CPN2, SEMA3E, LAS1L, ZBTB18, ENO3, FBXO47, DHDH, ZNF316, URB1, ACTRT2, PTAFR, ACTA1, HOXD1, CCDC14, PADI3, NDUFV1, TTC21A, RAMAC, CNKSR1, GARIN5B,
C3orf62, CIAPIN1, NUMB, SLC7A14, DLGAP2, LDHC, SPTY2D1, KLB, SLC30A8, MAX, MBLAC2, SPIC, SLC13A4, ALG1, MLXIP, RAP1GAP2, STMND1, SLC60A2, KLHL6, NAPSA, RAB8A, SEPTIN6, CEP85, MRPL24, MRE11,
EPOP, ARAP3, C16orf86, RAB19, DDX19A, TRIM38, LIPN, HOXB9, DDX20, MED26, KIF17, USB1, ECM1, MFAP1, SPRY3, ATP5MF-PTCD1, TRIM33, BCDIN3D, OSTF1, PHF10, HES2, LRRC14B, PDZD8, F13B, TBP,
INSM2, PEX5L, ACBD6, S100A14, XPOT, SHPK, ZBTB48, POLR3G, RBM46, TAAR6, VMP1, CCHCR1, C8orf58, HERPUD2, TGIF2, KRT71, PRAM1, PLPP6, CACTIN, TAF5L, JAKMIP2, COMMD2, SEC14L4, RPUSD1, GGT1,
ARFRP1, SCMH1, CCNA1, CHIT1, GBP6, TLR6, TIPE2, SCUBE3, CPLX1, TRAF3, RAB11B, DCPH1, PABPC1L, CCDC93, MRO, MCC, ME3, CFAP184, PSKH1, FHIP1A, METRNL, ANKLE1, ADAMTSL5, RUNDC1, RNF19A,
PXMP4, TUFT1, UBE2Q1, POLR3GL, DNAJB14, CIITA, KRT76, IL11RA, GCNT3, TFAP2A, BFSP1, LEFTY1, ASB11, REN, MIEN1, DEPDC1, P2RY1, GSTM5, KRT25, HOXC8, DNA2, SAP30BP, KCNG4, TMEM139, LRRK1,
VPS26C, A4GNT, TAS2R13, OAZ2, PROS1, SPATA21, WASHC4, ENDOV, SLITRK5, MICU1, DMRT2, CSRNP1, ERF, SLC35F6, TBX19, PUS10, EPG5, ASGR1, TGFBR3, NOBOX, DCAF17, THOC2, RALY, HAUS3, SMAD3,
GPBAR1, RXFP4, PRKAG3, COLGALT2, RSAD2, ZAR1, CYP4F8, LOC100129520, RNF181, PLA2G2E, KRT1, MRPS6, POLR2H, UBE2W, DNAI1, MAP7, GLCCI1, RNF157, KCNA1, PTPRE, PSENEN, FAF1, NRN1L, TNFSF4, PPM1L,
CYP4A11, LALBA, FBXW9, HORMAD2, RCOR1, ABLIM2, SLC28A2, MLXIPL, ZNF710, POLR2E, ZKSCAN3, MRC2, CCDC121, OTOP1, RPF1, VSIG4, C12orf42, ZSWIM4, PSRC1, RAB2B, SF3B4, SELENOK, HTRA4, FAM78A, CCDC182,
IPPK, OR2C1, ORC1, TMEM230, ECM2, NPM2, TEX12, STARD8, MMP8, TRMT13, CHAD, TASL, GPR143, TAF7L, PDGFB, FKBP7, C2orf76, EIF1AX, DTWD1, EXOC2, ZBTB45, UBAP1, MYO5B, NMRK2, RBP1,
ANKRD12, RNF126, FUT1, NUP155, DHPS, GCDH, CRLF1, TTC9B, SLC4A10, DOK4, IL12B, WDR70, PFN3, HSD17B1, PDZK1IP1, KLHL42, BZW2, H1-6, TEP1, CAMK2G, HOXB5, PPM1D, TDRP, ANKMY1, TCAF2,
FLNC, TNNT3, B4GALNT3, SUGCT, HAPSTR1, NOL8, MIDN, MSH3, TNFRSF25, C6orf163, MOB3C, TAS2R14, ZIK1, MTPAP, HOXC10, RGL3, ETV1, DAZAP2, PRM3, RECQL, SMCO2, RBIS, TTC24, NFAT5, LCLAT1,
ABHD17A, ECRG4, SF3B5, DMGDH, PEAR1, NFIB, FBXO24, UBQLN3, AHSG, RIN3, FOXR2, PSMD7, HAO1, IFT20, SNRPB2, AHNAK2, CTBS, RBAK, HNRNPH2, SIGMAR1, WARS2, SLC46A1, LGI2, GLRX3, TOMM22,
RAB39A, PSCA, MATCAP1, PPIG, POC5, CCNG2, MAGEB18, MYRFL, CEP164, IGHMBP2, JSRP1, ACTL7A, FBXO2, ENTPD7, TSC22D2, MS4A5, HMX2, ISM1, CYB5D2, PIGG, SLC4A1, TLX3, PYCR1, SLC25A5, CKM,
PLK1, CALN1, NUDT5, CD7, ELMOD1, NDUFB3, KCNK6, RSL1D1, CLEC5A, PDCD11, FAABTP, KLHDC1, HERC6, TMEM116, EPPK1, PRSS46P, WDR19, BORCS6, DIPK2A, GPR6, OTUD6B, TAOK3, MAN1C1, BRCC3, CCL13,
BBLN, PNPT1, UFM1, CSRP3, SIX6, OTUD7B, NPR3, TXNL4A, DAZ2, SECISBP2, OTC, TAF2, IRF2, TFIP11, TIPRL, STAP2, OR2V2, ZNF426, BLZF1, ESCO2, MUTYH, KCNU1, POFUT1, ATAD2, NAALADL1,
TTLL4, THEM6, ADRA1D, PHOSPHO1, DPM2, CRACR2A, HAUS7, COMMD9, CYGB, PACRG, EMILIN3, NR4A2, POLR1F, CYP1A2, BUB1, RPS13, SIRPB1, ADAM32, UPK2, INSR, VTI1A, TECRL, PIGA, LRRC30, PCGF3,
NTNG2, KLHL41, HSPB6, PSMD13, ZNF580, ALDOA, SCRT1, C11orf86, MZB1, PGCKA1, PGGT1B, TMEM101, LIFR, PRICKLE3, OLIG2, ARID4B, FAM90A1, SPTB, SYNGR4, STUB1, SFTPA1, MAB21L3, VPS37B, RGS6, WRAP53,
SLC36A3, JPT2, CRYGD, C12orf56, BOLA3, RCOR2, RABEP2, SFTPD, RNF182, GRIA3, PPP4R3B, C1QTNF5, HNF1B, KYAT1, ADRB2, R3HCC1L, DESI2, SHB, SKIC3, DIRAS2, RBM41, CCDC85B, FBXL9P, CFL1, HNRNPA2B1,
DIAPH1, CDC37, SERTAD2, BNIP1, SFRP1
